# thyrotropin-releasing hormone activity

Organism: Xenopus laevis
Source: Gene Ontology annotations
Aspect: molecular function
Evidence codes: IEA electronic annotation

The action characteristic of thyrotropin-releasing hormone (TRH), a hormone released by the mammalian hypothalamus into the hypophyseal-portal circulation in response to neural and/or chemical stimuli. Upon receptor binding, TRH increases the secretion of thyroid-stimulating hormone by the anterior pituitary.

Genes annotated directly (2):
- trh.L (thyrotropin-releasing hormone L homeolog): enables, IEA
- trh.S (thyrotropin-releasing hormone S homeolog): enables, IEA

Identifier: GO:0008437
Synonyms: thyrotropin releasing hormone activity; TRH activity
Parent terms: is a hormone activity
